ARHGEF40
Homo sapiens, miEAA, miRTarBase mature

microRNAs (2):
hsa-miR-215-5p, hsa-miR-192-5p
